Set: PC(18:4(6Z,9Z,12Z,15Z)/22:4(7Z,10Z,13Z,16Z))
Species: Homo sapiens
Database: Harmonizome dataset HMDB Metabolites of Enzymes
Link: http://www.hmdb.ca/metabolites/HMDB08252
Set type: metabolite
Association: protein-metabolite associations by manual literature curation
Measurement: association by literature curation

Genes (77):
CLC, PITPNA, PCYT1B, PLA2G6, PLTP, ATP8B4, MOGAT2, ATP10B, BDH1, ATP11C, PCTP, ABCB4, PLD4, PEBP4, ATP8B1, LRAT, PLA2G5, ATP11B, PLA2G3, PEBP1, ATP9A, PLA2G10, PLA2G1B, PLA2G4C, ATP10D,
PLSCR5, ATP8A2, PCYT1A, PLD2, CHPT1, PTDSS1, PLD1, PLB1, ATP11A, PLA2G2C, SCGB1A1, PLA2G4F, PITPNM3, ATP8B2, LPCAT1, PLA2G2F, ATP8A1, PITPNM1, LCAT, PLA2G15, LPCAT3, PLSCR1, CHKA, PLA2G4D, SGMS1,
PLA2G4B, PLD3, PLA2G2D, PLSCR3, PLSCR2, CEPT1, APOA5, LYPLA1, PNPLA6, PLA2G12B, PLSCR4, PEMT, PLA2G4A, LPCAT2, PLD6, ATP10A, ATP8B3, PITPNB, ARFGAP1, PLCD3, PLA2G12A, LYPLA2, PLA2G4E, PITPNM2, SGMS2,
PLA2G2A, PLA2G2E
